# BCL3

Organism: Homo sapiens
Source: Harmonizome dataset Pathway Commons Protein-Protein Interactions
Set type: interacting protein
Association: protein-protein associations from low-throughput or high-throughput protein-protein interaction data
Measurement: association by data aggregation

B-cell CLL/lymphoma 3. This gene is a proto-oncogene candidate. It is identified by its translocation into the immunoglobulin alpha-locus in some cases of B-cell leukemia. The protein encoded by this gene contains seven ankyrin repeats, which are most closely related to those found in I kappa B proteins. This protein functions as a transcriptional co-activator that activates through its association with NF-kappa B homodimers. The expression of this gene can be induced by NF-kappa B, which forms a part of the autoregulatory loop that controls the nuclear residence of p50 NF-kappa B. [provided by RefSeq, Jul 2008] (NCBI Entrez Gene Database, 602)

Genes (52):
- ANKRD28 (ankyrin repeat domain 28)
- BAG2 (BAG cochaperone 2)
- BARD1 (BRCA1 associated RING domain 1)
- BCL10 (BCL10 immune signaling adaptor)
- COPS5 (COP9 signalosome subunit 5)
- CREBBP (CREB binding lysine acetyltransferase)
- CTBP1 (C-terminal binding protein 1)
- CTBP2 (C-terminal binding protein 2)
- CTNNB1 (catenin beta 1)
- CYLD (CYLD lysine 63 deubiquitinase)
- EP300 (EP300 lysine acetyltransferase)
- ESR1 (estrogen receptor 1)
- FBXW8 (F-box and WD repeat domain containing 8)
- FOS (Fos proto-oncogene, AP-1 transcription factor subunit)
- FYN (FYN proto-oncogene, Src family tyrosine kinase)
- GSK3A (glycogen synthase kinase 3 alpha)
- GSK3B (glycogen synthase kinase 3 beta)
- GTF2A1 (general transcription factor IIA subunit 1)
- GTF2B (general transcription factor IIB)
- HDAC1 (histone deacetylase 1)
- HDAC3 (histone deacetylase 3)
- HDAC6 (histone deacetylase 6)
- HSPA4 (heat shock protein family A (Hsp70) member 4)
- JUN (Jun proto-oncogene, AP-1 transcription factor subunit)
- KAT5 (lysine acetyltransferase 5)
- KDM1A (lysine demethylase 1A)
- LCK (LCK proto-oncogene, Src family tyrosine kinase)
- MAPK3 (mitogen-activated protein kinase 3)
- N4BP2 (NEDD4 binding protein 2)
- NCOA1 (nuclear receptor coactivator 1)
- NCOA6 (nuclear receptor coactivator 6)
- NFKB1 (nuclear factor kappa B subunit 1)
- NFKB2 (nuclear factor kappa B subunit 2)
- PIR (pirin)
- PSMB1 (proteasome 20S subunit beta 1)
- RAB9A (RAB9A, member RAS oncogene family)
- RCOR1 (REST corepressor 1)
- REL (REL proto-oncogene, NF-kB subunit)
- RELA (RELA proto-oncogene, NF-kB subunit)
- RELB (RELB proto-oncogene, NF-kB subunit)
- RUVBL1 (RuvB like AAA ATPase 1)
- RUVBL2 (RuvB like AAA ATPase 2)
- RXRA (retinoid X receptor alpha)
- SHC1 (SHC adaptor protein 1)
- SIN3A (SIN3 transcription regulator family member A)
- SLC1A2 (solute carrier family 1 member 2)
- STAT1 (signal transducer and activator of transcription 1)
- STAT3 (signal transducer and activator of transcription 3)
- TBL1XR1 (TBL1X/Y related 1)
- TBP (TATA-box binding protein)
- TP53 (tumor protein p53)
- UBC (ubiquitin C)

Link: http://www.ncbi.nlm.nih.gov/gene/602
